Set: PMC9338313-41467 2022 32034 MOESM5 ESM.xlsx-Sheet1-Supplementary Data 2 Time-dependent Abundance Profile Of HSF1-interacting Proteins During Heat Shock HSF1
Species: Homo sapiens
Database: Enrichr library Rummagene transcription factors
Study: PMC9338313
Set type: gene sets mined from supplementary tables of open-access papers
Resource: https://rummagene.com/

Genes (307):
AASDHPPT, ABCF1, ABI1, ACACA, ACBD3, ACSL3, ADRM1, AGL, AHCY, AKR1D1, ALPL, ALYREF, ANXA11, ANXA5, AP1G1, ARCN1, ARFGAP2, ARHGEF37, ATP2C1, ATP5F1B, ATP6V1E1, ATXN2L, B3GALNT1, BAG6, BAIAP2L1,
BCL9L, BDH2, BOP1, BRD8, CAD, CAP1, CAPRIN1, CASP4, CASP5, CAST, CC2D1A, CCDC15, CCDC43, CCDC87, CCDC88C, CCT5, CCT6A, CCT7, CENPV, CEP85L, CHAF1B, CHD4, CHERP, CHST9, CNOT1,
CNOT7, COG1, COL1A2, COL4A2, COL9A2, CPNE3, CPS1, CPSF7, CREBBP, CSNK1A1, CTNNBL1, DARS1, DCTN1, DDIT4L, DDX18, DDX27, DLAT, DNAJC2, DRC11, DSG2, DUSP1, DYNC1H1, DYNC1I2, EDRF1, EEF1G,
EFHD2, EIF3M, EIF4E2, EIF4G1, EIF6, ELP1, EP300, EP400, EPRS1, EXOC4, EXOSC1, EXOSC2, FAM120A, FASN, FDPS, FGD6, FLII, FREM1, G3BP2, G6PD, GAN, GBE1, GIGYF2, GLS, GOSR1,
GTF3C1, GYS1, H1-10, H2AZ2, HDAC2, HDLBP, HERC1, HIBCH, HNRNPH1, HPS3, HRNR, HSPA9, IMMT, IMPDH2, INPPL1, IPO4, IPO7, IPO8, IRF2BP2, ISOC1, KARS1, KAT5, KAT7, KDM1A, KIF2C,
KIF4A, KIF4B, KIF5B, KLHL21, KNSTRN, KPNA1, KPNA2, KPRP, KRT23, KRT33A, KRT36, KRT82, KTN1, LENG1, LIG3, LIMCH1, LRP1B, MCM3, MED12, MED14, MED20, MED23, MED24, MED27, MGA,
MIA3, MISP, MORC2, MOV10, MPO, MRE11, MRPL19, MTDH, MYO9A, NAGK, NAP1L4, NAT10, NCAPH, NCOR2, NDC1, NDST2, NOL6, NOL9, NOLC1, NONO, NOP2, NOP56, NSF, NT5C3B, NUDC,
NUDCD1, NUFIP2, NUP107, NUP205, NUP210, NUP88, OSBPL10, OSTF1, PA2G4, PAF1, PDCD6, PDCD6IP, PDIA3, PFAS, PGD, PHGDH, PLK1, POLA1, POLR2E, PPP1R13L, PRIM2, PRPF40A, PRPF8, PSMB4, PSMC1,
PSMC3, PSMC6, PSMD1, PSMD12, PSMD6, PTBP1, PTPN23, PUM1, RAB14, RAB34, RAB5C, RAD50, RANBP2, RBM7, RC3H2, RNF40, RNGTT, RNPEP, RNPS1, ROCK2, RPL13, RPL13A, RPL18, RPL8, RPL9,
RPS24, RPS6KA3, RTCB, RUVBL1, SAFB2, SAP18, SCYL1, SEC22A, SEC22B, SEC24B, SEC31A, SEC61A1, SF3A1, SF3B2, SKIC3, SLX9, SMC4, SMCHD1, SNAP29, SNAP91, SNRNP200, SNRPE, SNTB2, SON, SPTAN1,
SPTBN1, SRP68, SRP72, SRSF2, SRSF7, SSB, SSRP1, SSU72, STRN, SUGT1, SUPT6H, SYNCRIP, SYNE2, TBC1D15, TBL1XR1, TEFM, TFCP2, TIAL1, TLK2, TLN1, TNRC6A, TPX2, TRA2A, TRIM24, TRIM25,
TRIM29, TRIM33, TRIP11, TRIP6, TRRAP, TSPYL1, TSPYL6, TTC9, TUBB4B, TXLNG, UBAP2L, UBE4A, UBR4, UBR5, UCHL5, UGDH, USP11, VPS18, WBP11, WDR43, WIZ, YARS1, YLPM1, ZBTB45, ZC3H14,
ZC3H15, ZFAT, ZFR, ZMYM2, ZNF687, ZPR1, ZRANB2
